Organism: Homo sapiens
Source: ChEA3 tissue library, skin
Content: genes co-expressed with the factor in samples of this tissue

Co-expressed genes (300):
MAP4K2, RBM17P4, RP1-69E11.3, VPS4A, SPRN, ZNF764, RP11-727A23.8, SELENOO, RAP1BP2, PIRT, RP11-730B22.1, INA, GNB3, SYF2P1, NEFH, NEFHP1, SDHDP2, PTPMT1, NEK3, PUF60, NCLN, RPUSD1, RP11-762H8.2, AC006033.22, RPL4P6,
TMEM115, ADAMTS13, SLC25A35, FAM174C, ACAD10, MBD3, RP11-480I12.2, CARS2, MUS81, MRPL49, IKBKG, AGAP3, NAXE, THAP4, PGLS, NAA60, UBALD2, SLC35B2, IDH3G, CYC1, ZNF787, NSUN5, SLC52A2, MAP3K10, AC243687.1,
CIAO1, ATP5PDP4, P3H3, TSEN34, RP11-195C7.2, PSD, PCDHA13, PELI3, ZNF197, TSR3, SENP3, MGAT1, CTD-2200P10.1, SLX9, TMEM129, DDX49, ZNF777, RP11-64K10.1, MRPL41, LRFN3, MRPS12, FBXW5, ZNF205, ZNF579, MEPCE,
LSG1, IRF2BP1, UBE2J2, KIF7, TUBGCP2, MPG, MICOS10P3, MZT2B, ESRRA, CD2BP2, RCC1L, SHARPIN, LYG1, TTC21A, METTL26, SLC4A2, VPS18, SIGLEC16, PHC2, COPE, ZBTB45, TRIR, ARFRP1, PPP1R37, MVB12A,
WDR13, ANKRD54, FAM3A, SLC39A3, CHMP1A, MAF1, PHB1, ABCB8, TP53I13, GPAA1, C8orf82, BRME1, LRFN4, ADRM1, KEAP1, ALKBH7, SSBP4, AC024082.4, MAP2K2, STUB1, TMEM250, PPP1R14B, AKT1, TSPO, B4GALT7,
AURKAIP1, ZBTB22, RPL23AP23, PHLDA3, ADAT3, HAGHL, GTPBP6, E4F1, TWF2, HOMER3, DVL1, PPP1R16A, STK11, METRN, ATG4D, TSSC4, GPX1, ZFTRAF1, PFDN6, GNB2, TSC2, PPP4C, TRIP6, KLF16, FAAP100,
TCEA2, MLST8, LDHAP2, PPM1F, ENTPD6, RABEP2, FKBP8, RRP7A, LEMD2, TBCB, MED16, MRPS34, SDHAF1, GNA11, CENPB, JMJD4, SLC66A2, BAD, NR2F6, AP2S1, ATAD3A, CCDC74A, RER1, GGA1, TAB1,
CORO1B, NFKBIL1, URM1, ARL6IP4, OTUD5, CIAO3, FZR1, ELK1, MRPL4, RBM42, NCKIPSD, TMED1, PRKCD, OGFOD2, HSF1, MCAT, NELFB, OGFR, RPS19BP1, ARMC5, ZNHIT2, PWWP2B, NUBP2, MAEA, MRPS2,
UBTD1, UBE2Z, HSPBP1, DOHH, RP11-80H5.5, TSEN54, PIN1, INTS1, EXOC7, OAZ1, ZNF358, ZFPL1, BABAM1, TSPAN4, PEX14, PEX10, TMUB1, CHPF2, SMPD1, PTGES2, DUS3L, C1orf122, DDA1, SCAND1, B4GALT2,
SLC33A2, EIF3G, TRMT10C, SCYL1, AC018755.16, SUMF2, RP11-343C2.11, EVI5L, SLC25A1, THEM6, PCBP4, ARFIP2, CCDC106, GRK6, ARPC1B, RP11-578O24.2, MRM1, SLC39A13, EEF1D, MBOAT7, INTS5, TBL3, UBXN6, RPS6KA4, ZNF653,
PTPA, TMEM160, CCNQ, TUBB4B, CBARP, SGTA, ACTL10, GIPC1, EGLN2, ASB6, RABL6, PGAP6, DEF8, SLC25A6, HGS, INO80E, CACTIN, INTS15, SCAMP4, DAPK3, HPCAL1, TRIM11, MPST, MIF, SPATA2L,
MUL1, CSNK1G2, IMPDH1, CDIPT, LZTS2, ABHD8, LMF2, MGAT4B, ISOC2, FAAP20, NAT9, ABHD16B, TMEM256-PLSCR3, RIC8A, STX5, TSSK6, PRR7, CAPNS1, CHLSN, ZNF574, ZNF837, HABP4, TNFRSF12A, ZDHHC1, TMEM121

Transcription factor: TIGD5 (tigger transposable element derived 5)
